Organism: Homo sapiens
Source: miEAA, GO Annotations indirect mature

microRNAs (21):
hsa-let-7f-5p hsa-miR-125b-5p hsa-miR-130a-3p hsa-miR-143-3p hsa-miR-146a-5p hsa-miR-15a-5p hsa-miR-16-5p hsa-miR-17-5p hsa-miR-187-3p hsa-miR-19a-3p hsa-miR-203a-3p hsa-miR-223-5p hsa-miR-24-3p hsa-miR-335-5p hsa-miR-34a-5p hsa-miR-4424 hsa-miR-452-5p hsa-miR-4682 hsa-miR-496 hsa-miR-595 hsa-miR-6735-3p

microRNA set: death receptor agonist activity (GO:0038177)
